Organism: Nakaseomyces glabratus CBS 138
Source: Gene Ontology annotations
Aspect: molecular function
Evidence codes: IEA electronic annotation

Genes annotated directly (1):
- CDC21 (thymidylate synthase): enables, IEA

Further genes annotated to more specific terms (46):
CAGL0B00220g, CAGL0B00484g, CAGL0B01485g, CAGL0B01881g, CAGL0B04961g, CAGL0C00517g, CAGL0E00363g, CAGL0E01903g, CAGL0E01925g, CAGL0E04532g, CAGL0E06314g, CAGL0F03201g, CAGL0F03839g, CAGL0F08525g, CAGL0H04807g, CAGL0H08954g, CAGL0H10252g, CAGL0H10406g, CAGL0I07601g, CAGL0I07667g, CAGL0I09240g, CAGL0I10791g, CAGL0I10989g, CAGL0J06710g, CAGL0J09988g,
CAGL0J10032g, CAGL0K01859g, CAGL0K01991g, CAGL0K06457g, CAGL0K08360g, CAGL0K10010g, CAGL0L05676g, CAGL0L07678g, CAGL0L10846g, CAGL0L12408g, CAGL0M02145g, CAGL0M06809g, CAGL0M06941g, ERG6, GCV1, HMT1, MET1, MTQ2, OPI3, SET1, SET2

GO term: transferase activity, transferring one-carbon groups
Catalysis of the transfer of a one-carbon group from one compound (donor) to another (acceptor).
Identifier: GO:0016741
Parent terms: is a transferase activity
Child terms with annotated genes: methyltransferase activity (43); hydroxymethyl-, formyl- and related transferase activity (1); carboxyl- or carbamoyltransferase activity (2)
